Organism: Mus musculus
Source: miEAA, miRWalk Pathways mature

microRNAs (6):
mmu-let-7b-5p, mmu-miR-301b-3p, mmu-miR-19b-3p, mmu-miR-15a-5p, mmu-miR-146a-5p, mmu-miR-9-5p

microRNA set: mmu03050 Proteasome
